negative regulation of jun kinase activity
Homo sapiens, Harmonizome dataset GO Biological Process Annotations 2015

Any process that stops, prevents, or reduces the frequency, rate or extent of JUN kinase activity. (Gene Ontology, GO_0043508)

Link: http://amigo.geneontology.org/amigo/term/GO:0043508
Set type: biological process

Genes (14):
SERPINB3, AIDA, GSTP1, TP73, ZNF675, SFRP2, PDCD4, MAPK8IP1, DUSP19, SFRP1, SFRP5, DNAJA1, HIPK3, DUSP10
